natural killer cell mediated cytotoxicity
Homo sapiens, Harmonizome dataset GO Biological Process Annotations

The directed killing of a target cell by a natural killer cell through the release of granules containing cytotoxic mediators or through the engagement of death receptors. (Gene Ontology, GO_0042267)

Link: http://amigo.geneontology.org/amigo/term/GO:0042267
Set type: biological process
Association: gene-biological process associations from curated gene annotations
Measurement: association by literature curation

Genes (19):
ULBP2, GZMB, ULBP3, ULBP1, CLEC2A, MICB, TUBB, MICA, KIR3DL1, RAET1G, RNF19B, RAET1L, RAET1E, LYST, TUBB4B, PTPN6, CEBPG, SLAMF7, PRDX1
